Organism: Homo sapiens
Source: Enrichr library Rummagene signatures
Set type: gene sets mined from supplementary tables of open-access papers
Resource: https://rummagene.com/

Labelled up (570):
ACVR2B SGK2 LIMK2 ERBB2 ACVR1C PDIK1L CSNK2A2 CSNK1A1 CSNK1G2 TSSK6 MAP3K11 FER MAP4K5 ATR LYN PIP5K1A MYO3B LRRK1 ADCK5 TRIM28 MAP4K4 ULK4 DDR1 STK32A EPHA1
NEK4 SRPK2 AMHR2 KHK WEE2 MAK MYLK4 PRKAA2 LIMK1 CLK4 CKM PRP4K STK17B PRKCE PTK6 MTOR ADK CAMK2A STRADB PPIP5K1 GRK3 GRK2 IRAK4 CAMK1D SIK1
PRKD1 TSSK3 SGK1 GSK3B LMTK1 MAP3K10 TRIB1 WHR1 IKBKE PRKY ERBB3 MAP3K13 COQ8B MAPK3 MAP3K4 PIP4K2A PAK5 DCLK1 STK39 TLK2 LCK MAP2K6 AKT3 PHKG2 MAPKAPK2
PIK3C3 MKNK1 FLT3 MAPK15 C8orf44-SGK3 BUB1B PRKCZ NPR1 TNIK CDC42BPA MAP3K20 MARK4 JAK2 NLK EIF2AK2 BUB1B-PAK6 FYN PAN3 FLT1 TXK BLK MAPK11 CAMK2G KSR1 IP6K3
ERN2 ANKK1 PKM PIK3CA GRK4 PXK TTBK1 TSSK4 DAPK1 PRKCI NME4 RIOK3 EIF2AK4 MAST1 PIP4K2B CAMK1 PIM3 FCSK TEC AXL RPS6KC1 GSK3A PGK1 FLT4 MYO3A
IGF1R NME2P1 HIPK1 IP6K1 CAMK1G ALPK3 DSTYK RIOK2 MAST2 PIK3R4 ARAF LRRK2 CDC42BPG PRAG1 CDK14 STYK1 DYRK3 POMK CDK13 LATS1 IPMK PRKACB NTRK1 CLK3 SCYL1
NTRK2 FGFR2 TRIB3 BCKDK TBCK CAMKK1 BRD3 TEX14 STRADA FN3KRP STK10 SMG1 AURKB PPIP5K2 LMTK3 PAK6 PRKDC MAP3K12 PAK4 MAPK13 PDPK1 KSR2 EIF2AK3 CDK17 PRKX
PASK PAK1 MAP4K3 OXSR1 AURKA NRK ULK3 TSSK1B MAP3K14 BRSK1 PLK2 ILK PRKD3 MAPK8 CHEK2 NEK1 CAMK2D NEK7 NEK11 STK26 BMP2K MAP3K3 PLK1 STK36 EPHA4
WNK2 TP53RK EGFR NEK10 TTBK2 NEK2 DAPK3 VRK1 CILK1 MAPK14 MET GAK LMTK2 TSSK2 RPS6KA4 PDK3 MAP3K2 CLK2 PRKCD HIPK3 BMPR2 MYLK2 MASTL ACVR2A TGFBR1
DMPK PRKCH TGFBR2 ACVR1 IP6K2 ADCK2 PAK3 MAP2K7 TYK2 ABL2 VRK2 BMX MAPK9 EPHA8 PIP5K1B STK24 EPHB3 ACVRL1 TESK2 MARK1 IRAK1 SNRK CHUK MAPKAPK3 EPHB6
ACVR1B DCLK3 GRK1 ROR2 ERBB4 RPS6KB2 STK25 CDK6 NME7 DYRK1B MYLK TAOK2 PFKP PTK7 RPS6KB1 RAF1 NUAK1 NEK6 MARK3 IRAK2 CHKB CIT NTRK3 ULK2 CSNK2A1
ROCK1 HCK EPHB4 CDK10 MOS MATK BRSK2 MAP4K2 GRK6 NEK3 MAP2K1 PIM2 CDK9 MLKL STK4 IRAK3 NIM1K PDGFRB KIT DDR2 PKN3 TIE1 AKT2 CSNK1D BMPR1A
CDK20 PDK4 STK33 CDK11B SGK3 MKNK2 STK40 MAP3K6 FPGT-TNNI3K EPHA6 HUNK CAMK2B AKT1 PRKCB FASTKD5 HIPK2 RYK CDK18 CHKA TTN TBK1 PIM1 HIPK4 TRIM24 PRKCQ
PGK2 GUCY2F PLK5 MAPK10 GUCY2D PIK3CG SBK1 TPTEP2-CSNK1E NRBP1 AK1 BRD2 SRPK1 NEK8 TRPM6 DGKQ CKMT2 ADCK1 RPS6KA6 BTK STK35 CDK5 MST1R PRKCA SRPK3 RPS6KA3
MAP3K8 FGFR4 ROR1 STK31 PHKG1 PRKAA1 EPHA7 SLK MOK MAPK7 PINK1 TNK2 CDK16 MAST4 BRD4 TLK1 MAST3 RPS6KA2 MAP2K2 MARK2 NRBP2 CDK19 CAMKV INSRR BRAF
DCK EEF2K RPS6KA5 WNK3 WNK4 NME3 CLK1 KALRN PIKFYVE TK2 ITK CASK MINK1 NUAK2 PIP5K1C LATS2 MAPKAPK5 TTK TESK1 STK32C NME2 HK2 MAP3K9 PIK3CB CDK15
HYKK MAPK1 CDK4 RIOK1 JAK1 SCYL3 FN3K EPHA2 PKDCC CDC7 SIK3 GUCY2C TRPM7 DAPK2 EPHB1 SRC COQ8A FES ALPK2 TSSK1A NME5 RIPK4 ALK PFKL CDKL4
FGR TRIB2 CDKL5 PRKG1 CSNK1E MAP3K5 PRKACA TNK1 EIF2AK1 PI4K2B TAOK1 CDK3 MAP4K1 DCLK2 BMPR1B STK3 CSNK1G3 PRKG2 HASPIN STK38L STK11 CDK1 MAPK6 CDK7 SIK2
CSNK1G1 RNASEL PBK AGK MYLK3 PKN1 ZAP70 FGFR1 PKMYT1 NME6 SBK2 PRKCG MAP2K4 MAP3K1 VRK3 CDK8 NME1-NME2 DYRK4 PCK2 FASTK STK32B PEAK1 OBSCN SBK3 ULK1
EPHB2 YES1 JAK3 TAOK3 PDGFRA DYRK1A CDK2 MAP3K7 PSKH1 AAK1 PIK3CD SCYL2 RPS6KL1 GALK1 LTK FGFR3 MAP3K15 UHMK1 DYRK2 MELK SYK TYRO3 SPEG PKN2 PIP4K2C
KDR MAP3K19 IKBKB MAP2K5 MUSK MERTK RIPK3 RIPK1 AURKC ROS1 STK16 PAK2 MAP2K3 PLK3 CAMKK2 PNCK SRMS CDKL2 PFKM HK1 FRK EPHA5 PIK3C2A PI4KA CSNK2A3
BUB1 NME1 CDK12 PDXK PRKD2 CSF1R RSKR PTK2 NEK9 STK38 NPR2 AK2 ROCK2 TRIO ABL1 TEK ERN1 EPHA10 PLK4 ATM PTK2B RET MAPK4 CSK RIPK2
PDK2 GRK5 CDC42BPB CAMK4 CDKL3 PDPK2P CDKL1 CDK11A MAP3K21 RPS6KA1 WEE1 MAPK12 TNNI3K ALPK1 INSR EPHA3 CHEK1 WNK1 NEK5 PDK1

Gene list: PMC5342359-oncotarget-07-54515-s003.xls-raw Data With Kinase Match up-Gene Symbol
Study: PMC5342359
